Amylomyces rouxii: curated Gene Ontology annotations
Source: UniProt-GOA
Evidence codes: ISS sequence or structural similarity

chitin deacetylase activity (molecular function, GO:0004099)
- CDA (Chitin deacetylase): enables, ISS

plasma membrane (cellular component, GO:0005886)
- CDA: located in, ISS
